Organism: Homo sapiens
Source: Harmonizome dataset InterPro Predicted Protein Domain Annotations
Set type: protein domain
Association: protein-protein domain associations by sequence similarity to domain signatures
Measurement: association by computational motif search

Genes (19):
- CUZD1 (CUB and zona pellucida like domains 1)
- DMBT1 (deleted in malignant brain tumors 1)
- ENG (endoglin)
- GP2 (glycoprotein 2)
- OIT3 (oncoprotein induced transcript 3)
- OOSP2 (oocyte secreted protein 2)
- PLAC1 (placenta associated 1)
- POMZP3 (POM121 and ZP3 fusion)
- TECTA (tectorin alpha)
- TECTB (tectorin beta)
- TGFBR3 (transforming growth factor beta receptor 3)
- TGFBR3L (transforming growth factor beta receptor 3 like)
- UMOD (uromodulin)
- UMODL1 (uromodulin like 1)
- ZP1 (zona pellucida glycoprotein 1)
- ZP2 (zona pellucida glycoprotein 2)
- ZP3 (zona pellucida glycoprotein 3)
- ZP4 (zona pellucida glycoprotein 4)
- ZPLD1 (zona pellucida like domain containing 1)

Set: Zona pellucida domain
Link: https://www.ebi.ac.uk/interpro/entry/IPR001507
